TG(22:4(7Z,10Z,13Z,16Z)/18:3(9Z,12Z,15Z)/20:5(5Z,8Z,11Z,14Z,17Z))
Homo sapiens, Harmonizome dataset HMDB Metabolites of Enzymes

Link: http://www.hmdb.ca/metabolites/HMDB54852
Set type: metabolite
Association: protein-metabolite associations by manual literature curation
Measurement: association by literature curation

Genes (34):
APOA1, APOA4, APOA5, APOB, APOC3, APOE, CD36, CEL, CES1, CETP, CPT1A, CPT1B, CPT2, DGAT1, DGAT2, LIPA, LIPC, LIPE, LIPF, LIPG, LPL, MGLL, MOGAT1, MOGAT2, MOGAT3,
MTTP, P4HB, PLB1, PNLIP, PNLIPRP1, PNLIPRP2, PNPLA3, PNPLA4, SLC27A1
